Organism: Homo sapiens
Source: SynGO

Annotated genes (1):
- VAPA (VAMP associated protein A): PMID 12160747 (intacttissue, em, confocal, antibody)

Synaptic term: presynaptic cytoskeleton
GO term: GO:0099569
